orotate phosphoribosyltransferase activity
Aspergillus nidulans FGSC A4, Gene Ontology annotations

Catalysis of the reaction: orotidine 5'-phosphate + diphosphate = orotate + 5-phospho-alpha-D-ribose 1-diphosphate.

Identifier: GO:0004588
Parent terms: is a pentosyltransferase activity
Aspect: molecular function
Evidence codes: IBA biological aspect of ancestor; IEA electronic annotation; IMP mutant phenotype; ISA sequence alignment

Genes annotated directly (2):
- ANIA_00919 (uncharacterized protein): enables, IBA
- ANIA_05884 (orotate phosphoribosyltransferase pyrF): enables, IMP PMID:1102932; IBA; IEA; ISA PMID:10417650
